Organism: Mus musculus
Source: Gene Ontology annotations
Aspect: biological process
Evidence codes: IBA biological aspect of ancestor; IDA direct assay; IEA electronic annotation; IGI genetic interaction; IMP mutant phenotype; ISO sequence orthology

Genes annotated directly (18):
- Perp (PERP, TP53 apoptosis effector): acts upstream of or within, IMP PMID:21285247
- Slc24a4 (solute carrier family 24 (sodium/potassium/calcium exchanger), member 4): involved in, IMP PMID:23375655; IMP PMID:27752731
- Cftr (CF transmembrane conductance regulator): involved in, IDA PMID:26403673; IEA
- Ascl5 (achaete-scute family bHLH transcription factor 5): involved in, IMP PMID:30504223; IMP PMID:34812512
- Klk4 (kallikrein related-peptidase 4 (prostase, enamel matrix, prostate)): acts upstream of or within, IMP PMID:19578120; IMP PMID:21454549; IMP PMID:22243248; IGI with Amtn PMID:26620968; 1 more | involved in, IBA; IEA; ISO
- Dspp (dentin sialophosphoprotein): acts upstream of or within, IMP PMID:25027178
- Csf3r (colony stimulating factor 3 receptor): involved in, IEA
- Relt (RELT tumor necrosis factor receptor): involved in, IMP PMID:30506946; IBA; IEA; ISO
- Amelx (amelogenin, X-linked): involved in, IDA PMID:26403673
- Mmp20 (matrix metallopeptidase 20 (enamelysin)): acts upstream of or within, IMP (occurs in incisor) PMID:15557396; IMP PMID:21454549; IMP PMID:22243248 | involved in, IBA
- Itgb6 (integrin beta 6): involved in, IEA
- Atf2 (activating transcription factor 2): involved in, ISO
- Amtn (amelotin): acts upstream of or within, IGI with Klk4 PMID:26620968; IMP PMID:26620968
- Adgrf2 (adhesion G protein-coupled receptor F2): acts upstream of or within, IMP PMID:36929047
- Rogdi (rogdi homolog): acts upstream of or within, IMP PMID:38172607
- Wdr72 (WD repeat domain 72): acts upstream of or within, IMP PMID:35181734
- Enam (enamelin): acts upstream of or within, IMP (occurs in incisor) PMID:15649948; IMP PMID:18252720; IMP PMID:22813216; IMP PMID:24603688 | involved in, IBA
- Slc4a2 (solute carrier family 4 (anion exchanger), member 2): involved in, IDA PMID:26403673

Further genes annotated to more specific terms (10):
Foxo1, Msx2, Stim1, Ppara, Tcirg1, Fam20c, Tbx1, Nectin1, Cnnm4, Fam20a

GO term: amelogenesis
The process whose specific outcome is the formation of tooth enamel, occurring in two stages: secretory stage and maturation stage.
Identifier: GO:0097186
Synonyms: enamel development
Parent terms: is a odontogenesis of dentin-containing tooth; is a anatomical structure formation involved in morphogenesis
Child terms with annotated genes: enamel mineralization (18)
